Kinase: MAP2K7 (mitogen-activated protein kinase kinase 7)
Species: Homo sapiens
Database: KEA3, ARCHS4.coexp library
Content: genes co-expressed with the kinase across public RNA-seq samples

Co-expressed genes (300):
FAM193B, WDR81, MLLT6, REXO1, RAB35, PIK3CD, XAB2, GRK6, MGRN1, MBD3, ZC3H7B, ARAP1, FUS, KLF13, SART1, ZBTB7B, ATN1, MTA1, MED25, TEPSIN, DENND4B, XPO6, PPP1R9B, SEPTIN9, SKI,
ARFGAP1, HSF1, TCF3, CTDSP1, KMT2D, MIB2, NOP53, CHMP4B, ZDHHC18, RAB43, NELFB, RABL6, IRAK1, ARHGEF1, PRKACA, RIN3, PRKCSH, SBF1, MINK1, MAP3K3, BAX, SAP25, UBALD2, ADGRE5, SRCAP,
INO80E, PLEKHM2, ATXN2L, HDAC10, STRN4, PHRF1, EEF2, GRINA, H2AX, SH2B1, FMNL1, CARMIL2, LRP10, MED15, CPSF7, KMT2B, CLUH, KHSRP, CRTC2, CIZ1, RAVER1, MAZ, STAT5B, IRF2BP1, TRABD,
FBRS, ARHGEF2, WAS, SF3A2, CSK, LDB1, SYMPK, GIGYF1, ACIN1, KDM5C, BAZ2A, PRRC2A, SRF, ZMIZ2, CHERP, IMPDH1, MAFK, ABCA7, PGGHG, RAB11B, SUPT6H, TRIM28, CAMTA2, GRK2, MID1IP1,
PITPNM1, SHKBP1, MEF2D, SCAF1, NCLN, U2AF2, EHBP1L1, MYO9B, RBM38, TAF1C, NFKB2, GNB2, MBD6, RPL28, SBNO2, AKNA, HDAC7, NBEAL2, RFNG, NEURL4, JUND, PBX2, SIN3B, NDOR1, PNPLA6,
MOGS, TMEM259, SPI1, RXRA, MAU2, DGKZ, HNRNPUL1, CDC37, TNK2, PPP1R18, SUN2, AP5B1, SH3BP1, ENGASE, MKNK2, TCIRG1, GPSM3, UBTF, STAT6, FBXL19, TRAF7, STK11, SRRM2, RARA, CSNK1G2,
TELO2, ABHD17A, PACS1, R3HDM4, HCFC1, ARHGDIA, CCDC88B, PNPLA2, ATG2A, POM121, PRKD2, USP19, ARHGAP4, TAF15, KLF16, MIDN, PCNX3, DUS1L, ZSWIM8, CAPN15, PPP1R12C, NADK, EFHD2, SIPA1, TYK2,
MOB3A, NCOR2, H1-10, STK10, DCAF15, PRR12, ZYX, CABIN1, MAP7D1, SH3GL1, REPIN1, GATAD2A, UBE2M, OGFR, SCRIB, WIZ, PPM1F, EML3, BTBD2, TNRC18, ILF3, TLE5, GAK, PARP10, CNOT3,
TBC1D10B, CTDNEP1, SNAPC4, TAOK2, TMC6, ZDHHC8, HNRNPUL2, PTPN23, ATXN7L3, WDTC1, LMF2, FAM78A, MAPKAPK2, ZFTRAF1, KDM4B, RAPGEF1, ABTB1, ZNF598, TGFB1, GNAI2, CLCN7, ANAPC2, EPN1, DHX34, RNF44,
ATP13A1, UBALD1, PKD1P1, FAM53B, SETD1B, VASP, CPSF1, CENPB, SMG5, SRRT, TFE3, SH3BP5L, SF3A1, ZNF768, PPP6R1, ZNF787, MAP3K11, ARHGEF18, PKN1, POLRMT, UPF1, ULK1, PGAP6, MTA2, MBOAT7,
ZNF777, SLC2A4RG, MXD4, DAZAP1, PXN, TSC2, USF2, CLASRP, CSNK1D, GMIP, FOXO4, HNRNPL, MAP2K2, AKT1, RPS6KA4, CARM1, DOT1L, ATP6V0C, PRR14, SZRD1, ZNF316, INTS1, MLLT1, ERF, MARK2,
SNRNP70, LENG8, ZNF358, LRCH4, INPPL1, AKT1S1, SLC12A9, ANKRD52, NACC1, SETD1A, RHOT2, BCL9L, HIRA, BAG6, DNM2, ZNF865, MAPK8IP3, SF1, FBRSL1, PELP1, ARHGAP45, CDK11B, DVL1, ARRB2, GSK3A
